Organism: Rattus norvegicus
Source: DrugCentral

Targets (5):
- Drd4 (dopamine receptor D4): pIC50 8.52; gpcr
- Drd1 (dopamine receptor D1): pIC50 9.52; gpcr
- Drd2 (dopamine receptor D2): pIC50 8.52; gpcr
- Drd5 (dopamine receptor D5): pIC50 8.52; gpcr
- Drd3 (dopamine receptor D3): pIC50 8.52; gpcr

Compound: flupentixol
